Transcription factor: PHOX2B (paired like homeobox 2B)
Species: Homo sapiens
Database: ChEA3 tissue library, liver
Content: genes co-expressed with the factor in samples of this tissue

Co-expressed genes (300):
ADAMTS20, MRGPRX1, GPR32, OR5B3, OPN5, CDH12P1, CDH12P3, RP11-974F13, CDH12P4, RP11-681H10.1, RP11-361A21.3, RP11-273P3.1, OR51A4, SLN, BRD7P6, OR5H3P, PTN, RP11-21I4.2, CGB8, RHOXF1P1, MARK2P5, HSD3B1, CCNI2, CCNJP1, RP11-578F21.1,
SRIP3, LLPHP1, LGALS16, RHOXF1P2, RP4-668E10.3, RP11-393N4.1, RP11-154P18.2, OR6Q1, PRPS1P1, RP11-326L9.2, TBCAP1, ELL2P3, TRAJ34, MARK2P15, RP11-65B23.3, ANKS1A, CSPG4P4Y, TPRX1, NANOGNBP1, ERVV-1, ZNF763, KRTAP24-1, RP11-340M11.1, PPP1R26P4, IGHV3-57,
RP11-513D4.1, RP4-798A17.5, APOA4, CRIP1P2, PRR20A, PRR20B, PRR20D, PRR20E, PAPPA2, H3P26, HEY1, IRX1P1, NKAIN4, PRR20C, RABEPKP1, TLR6, DPYSL3, GARIN3, RP11-622O11.5, AC012078.2, SUN5, OR5M13P, OR10H4, RPL7P1, KRTAP13-1,
FAM170B, RP11-403N16.5, RP11-166J5.1, OR4A19P, FMO11P, AP000619.6, DUX4L18, HSFY1P1, RP5-905H7.6, ZNF705G, ZNF72BP, RP11-197P3.1, IGKV2-38, OR51A2, REXO1L6P, RP11-90K18.1, RP11-483E23.9, OR4G1P, GOLGA2P1, OR5D16, AC062022.1, USP17L22, MTCYBP17, DUX4L26, BX072566.1,
OR4F15, MYCLP2, PGBD4P4, RP11-358N4.5, BECN1P2, ADGRV1, RP11-154D9.1, RP11-432M8.5, OR4A15, OR4A9P, OR10R1P, MTND1P31, GRXCR1, CH17-223I5.1, AE000660.21, OR4K1, RP11-317O24.3, RP11-468N14.12, DEFB104B, RP11-684B20.1, OR5T3, RP11-436P7.2, RP11-631M6.2, KRTAP3-3, UBDP1,
OR2J2, SPATA31E2P, UBQLN1P1, OR51D1, RP11-140I16.2, RP11-111A24.1, OR14C36, OR5D17P, OR8J2, OR5M1, VN1R4, OR10T2, RP11-61D1.3, OR10C1, CTD-2593A12.3, TUBB4BP5, CTA-369K23.1, RP11-32B5.5, RP11-856M7.8, PHB1P17, IGLV3-7, GS1-115M3.4, XXBAC-BPG13B8.11, RP11-566F5.2, AGGF1P4,
HMGN1P16, RP11-89M20.1, SLC17A6, RP11-974F13.1, HCFC2P1, OSTCP4, RPA2P1, XXYAC-YR12DB5.1, OR10G5P, AC145141.1, IGKV3OR2-5, OR6K5P, OR4K8P, RP11-633G11.1, CT476828.21, CT476828.5, VN1R21P, IGHVII-22-1, RP11-317P15.6, DUX4L19, LL22NC03-84E4.11, SLC4A1APP2, DUX4L45, RESP18, OR4F6,
RP11-510P12.1, KRTAP4-2, HTRA4, DUX4L17, RBPJP7, RP11-232D9.4, OR10U1P, FBLN1, MTHFD2P4, RP4-551E13.2, RP11-118M12.1, RP11-379K17.2, CLIC6, CCKBR, MRGPRG, ZNF519P3, AC144838.2, OR5AP1P, RP11-321E2.2, DDX18P6, PHB2P1, OR1I1, LA16C-60G3.8, MDFI, GS1-466O4.5,
MTND6P14, OR5W1P, SLC20A1P1, CTD-2564P9.3, IFNA7, IGHVII-49-1, TMCO5A, OR2T1, UBFD1P1, SERPINA15P, PABPC1P8, RP4-736I12.1, KERA, AC171558.1, CIR1P1, GS1-54N10.1, OR4K17, ROCK1P1, LUZP4P1, CYCSP49, RP11-191H23.1, SPAG11A, MAGEA13P, RNF5P1, PGBD4P5,
ALDH7A1P3, CTD-2192J16.24, NOBOX, RP11-1079J22.1, OR5AQ1P, RP4-552O12.1, RP11-638D14.1, DEFA11P, DUXAP3, AC091813.2, CGB7, TMPRSS11BNL, CGB3, EPHB1, OR4T1P, TPM1, OR8K5, RP13-643D4.1, CST13P, LCN1P1, OR10AA1P, KRTAP22-1, NDUFA3P6, OR51S1, OR1E1,
RP11-566K19.8, OR5L1, CT476828.20, MAGEB4, RP11-72M10.5, RP11-378I6.3, AC104698.2, AC079355.1, ADGRG4, RP11-651H2.1, CDKN1C, RAB9AP1, RAB9AP3, RP11-265D19.7, RP11-476J6.1, TRIM77BP, FAM90A6P, NLRP2, OR5BE1P, CTD-3233P19.7, RP1-90J4.3, HMGB3P2, FAM47B, MTCYBP8, CTD-2022H16.1,
PA2G4P4, RP11-50O21.1, RP11-118D22.3, RP11-107P7.6, ACTR3BP5, RP11-497J7.4, GNG10P1, OR4A4P, CPXCR1, OR4C16, SPSB4, EXOG, RP1-229K20.9, RP1-215K18.4, RCBTB2P1, OR52E2, DUX4L34, CEND1P1, AIMP1P2, FRG2DP, OR2AD1P, CH507-9B2.2, AC005040.3, OR7C2, AC073464.6
